Organism: Gallus gallus
Source: Gene Ontology annotations
Aspect: molecular function
Evidence codes: IBA biological aspect of ancestor; IEA electronic annotation

Genes annotated directly (1):
- CYP21A1 (cytochrome P450 family 21 subfamily A member 2): enables, IEA; IBA

GO term: steroid 21-monooxygenase activity
Catalysis of the reaction: A C(21) steroid + [reduced NADPH--hemoprotein reductase] + O2 = a 21-hydroxy-C(21)-steroid + [oxidized NADPH--hemoprotein reductase] + H2O.
Identifier: GO:0004509
Synonyms: steroid 21-hydroxylase activity
Parent terms: is a steroid hydroxylase activity; is a oxidoreductase activity, acting on paired donors, with incorporation or reduction of molecular oxygen, reduced flavin or flavoprotein as one donor, and incorporation of one atom of oxygen
Child terms with annotated genes: 17-hydroxyprogesterone 21-hydroxylase activity (1); progesterone 21-hydroxylase activity (1)
